# smoothened signaling pathway involved in ventral spinal cord interneuron specification

Organism: Homo sapiens
Source: miEAA, miRPathDB GO Biological process mature

microRNAs (1):
- hsa-miR-378a-3p
